Organism: Homo sapiens
Source: DisGeNET, all sources
Class: Disease or Syndrome

Score 0.3 or more (15):
- PRSS56 (serine protease 56)
- RASGRF1 (Ras protein specific guanine nucleotide releasing factor 1)
- COL2A1 (collagen type II alpha 1 chain)
- SCO2 (synthesis of cytochrome C oxidase 2)
- LAMA2 (laminin subunit alpha 2)
- RDH5 (retinol dehydrogenase 5)
- COL9A1 (collagen type IX alpha 1 chain)
- GRIA4 (glutamate ionotropic receptor AMPA type subunit 4)
- KCNQ5 (potassium voltage-gated channel subfamily Q member 5)
- GJD2 (gap junction protein delta 2)
- BMP2 (bone morphogenetic protein 2)
- LRPAP1 (LDL receptor related protein associated protein 1)
- P3H2 (prolyl 3-hydroxylase 2)
- SIX6 (SIX homeobox 6)
- IRX5 (iroquois homeobox 5)

Score 0.1 to 0.3 (318):
ADORA2A, IGF1, RPGR, FBN1, NYX, BMP3, CACNA1F, COL1A1, BMP4, COL11A1, CRYAA, CTNNB1, GRM6, RP2, TYR, BFSP2, ADAMTS2, RBFOX1, COL18A1, IFT43, LAMA1, SHISA6, ACOX1, JAG1, AKT1,
ALDH3A2, SLC25A4, ABCC6, ARCN1, FXYD2, ATRX, BBS1, BRAF, BTD, CAMK2G, CBS, CHM, COL4A1, COL4A3, COL4A4, COL4A5, COL5A1, COL5A2, COL6A1, COL9A2, COL9A3, COL10A1, COL11A2, CRYBA4, CRYBB1,
CRYBB2, CRYGC, CRYGD, VCAN, DAG1, TIMM8A, DLG2, DPYD, EIF2S3, EPHA2, ELN, ERCC2, ERCC3, ACSL4, BPTF, FBN2, FKTN, FLG, FLII, MTOR, OPN1MW, GJA1, GJA8, GLE1, GLRB,
GNB3, GPD2, GTF2E2, GTF2I, HADHA, HTT, HSPG2, KCNH1, KCNMA1, KIF11, KRAS, LAMB2, LIG4, LIMK1, LRP2, LTBP2, MAF, MC1R, MECP2, KMT2A, TRPM1, MYH11, MYO5A, MYO5B, MYO7A,
MYOC, NFIA, NONO, NOTCH2, NRAS, NTRK2, GPR143, OAT, OCA2, PAX2, PAX6, CHMP1A, PCYT1A, ENPP1, PIK3CA, PIK3R1, PLOD1, PMM2, PPP2R5D, MAP2K1, MAP2K2, PSMD12, PTEN, PTPN11, ALDH18A1,
PZP, RAD21, RAD51, OPN1LW, RFC2, RGR, RMRP, RP1, RPL10, SDHB, SDHC, SDHD, SIM1, SKI, SON, SOX5, STIM1, TAF1, TCF4, TCF7L2, TCF20, TEAD1, TFAP2A, TFAP2B, TGFBR1,
THRB, TTN, TUB, TULP1, UBE3A, UCHL1, USH2A, VARS1, CLIP2, RNF113A, USP9X, RBM10, KDM5C, SMC1A, CDC45, ELP1, CASK, SLC25A12, CDK13, EED, GPAA1, PLOD3, BAZ1B, SMC3, LARGE1,
RECQL4, TJP2, GTF2IRD1, TMEM94, KIAA0586, AMMECR1, SLC12A6, HUWE1, OPTN, SEC23B, DEAF1, POMT1, CLDN16, YME1L1, RAI1, KDM5B, PRDM5, POLR3A, PUF60, NT5C2, ZNF292, EMC1, IQSEC2, POGZ, EXOC6B,
PACS2, EXOSC2, ATP6V0A2, KCNE5, NIPBL, WHRN, SH2B1, TBL2, ANKRD11, STRN4, GMPPB, POMT2, SMARCAL1, NTM, PDE11A, TRNT1, IFT52, WAC, MBTPS2, CPSF2, NDUFB11, MAGEL2, GTPBP2, P4HTM, TRIT1,
NDE1, NSUN2, PHIP, FKBP14, SETD5, ATAD3A, FANCI, POMGNT1, CHD7, NPLOC4, PACS1, POLR3B, AGK, IFT122, MBD5, HDAC8, KLHL7, GJC2, DSCAML1, TBC1D24, ARID1B, HACE1, WDR35, ZSWIM6, LRRC4C,
WDR19, AGBL5, TRAPPC11, XYLT1, XYLT2, IFIH1, IRF2BPL, NSD1, BCL11B, RSRC2, CCDC28B, FKRP, THOC6, OR7E94P, EFL1, ZMAT4, ZNF408, EHMT1, CSPP1, PDZD7, BICC1, SLC2A10, TRIM8, CDCA3, APH1B,
TSPAN10, ADGRV1, ANTXR1, POMK, TRAF7, GNPTG, ZNF469, LOXL3, PTPN5, UBE3B, CCNQ, PXYLP1, ADAMTSL1, CHST14, C12orf57, TWIST2, CANT1, B3GALT6, DNAJC21, MPLKIP, FRMPD2, B3GLCT, LRFN5, B3GALNT2, CLDN19,
CFAP418, VPS13B, KCNV2, ADAMTS17, ASXL1, PRIMPOL, NT5DC1, ZBTB38, SLC39A5, CCDST, LRIT3, BLOC1S3, GTF2H5, GPR179, LINC00862, KLLN, LINC00989, TTN-AS1

Score below 0.1, mostly text-mined (157):
MYP2, PLXNA2, MMP2, MYP3, FGF10, LUM, TGFB1, TIMP2, VDR, CREBZF, TMTC3, MYP10, ALOX5AP, AMD1, AMD1P2, APLP2, COL8A1, CTNND2, EGR1, FGF2, CFH, HGF, MMP1, MMP9, MYP1,
SNTB1, TGFB2, VIP, VIPR2, WNT7B, MIR328, ZC3H11B, MYP12, ADRA1D, AQP1, AREG, RHOA, BMAL1, BBS4, CHRM2, CHRM3, PLK3, CTSH, DCN, DRD1, ERG, FOS, FOSB, GAD1, GC,
GCLC, GLUL, GYPA, HAS2, HIF1A, HOXA9, HPV18I2, CFI, IFIT1, IGF1R, IL10, JUN, JUNB, JUND, KIT, LAMA5, LOX, LRP1, MET, MMP3, MMP8, MMP11, NT5E, OTC, P4HB,
SERPINF1, SERPINI2, PIK3CG, PPARA, PRKAR2B, WNK3, HTRA1, PSMC1, PSMD10, PTGFR, RAD1, RAD51B, RARA, RARB, RLF, RPE, SOX2, SP1, SRC, STAR, STAT3, DYNLT3, TGIF1, TIMP3, PHLDA2,
VEGFA, WNT2B, DNALI1, FZD5, HERC2, P4HA2, CDKL2, GSTO1, ROCK2, GOSR1, LPIN2, ZEB2, ZC3H11A, THOC1, BCAP31, KERA, WDHD1, MAPRE3, DKK1, GCA, PTPN23, SENP6, CHMP4A, PADI1, RDH8,
TMED5, PPP1R12C, CCDC91, SLC30A10, BMP2K, CABP4, GMCL1, GMCL2, PDIA2, TTC21B, CCDC102B, ARL6, ZNF644, MINDY4, SLITRK6, UMODL1, HS6ST2, LYPLAL1, SIRPA, OVAAL, ADAMTS18, IL27, MIR184, MIR29A, MYP7,
MIR582, MYP16, MYP15, MYP14, BIRC6-AS1, H3P24, H3P45

Disease: Myopia
UMLS: C0027092
